# Diabetic Neuropathies

Organism: Homo sapiens
Source: DisGeNET, curated associations
Class: Disease or Syndrome

Associated genes (14):
- INSR (insulin receptor): score 0.52; CTD; 1 papers
- CASP3 (caspase 3): score 0.51; CTD; 1 papers
- TLR4 (toll like receptor 4): score 0.51; CTD; 1 papers
- TGFB1 (transforming growth factor beta 1): score 0.50; CTD; 1 papers
- CAT (catalase): score 0.33; CTD; 1 papers
- HGF (hepatocyte growth factor): score 0.31; CTD; 1 papers
- NTF3 (neurotrophin 3): score 0.31; CTD; 1 papers
- CHRM2 (cholinergic receptor muscarinic 2): score 0.30; CTD; 1 papers
- GRM5 (glutamate metabotropic receptor 5): score 0.30; CTD; 1 papers
- LEPR (leptin receptor): score 0.30; CTD; 1 papers
- MME (membrane metalloendopeptidase): score 0.30; CTD; 1 papers
- MMP2 (matrix metallopeptidase 2): score 0.30; CTD; 1 papers
- MMP9 (matrix metallopeptidase 9): score 0.30; CTD; 1 papers
- SGK1 (serum/glucocorticoid regulated kinase 1): score 0.30; CTD; 1 papers

UMLS: C0011882
